Set: HCAR1 IDG GPCR ARCHS4 coexpression
Species: Homo sapiens
Database: Enrichr library ARCHS4 IDG Coexp
Set type: genes whose expression correlates most with the named gene across public RNA-seq samples
Resource: http://amp.pharm.mssm.edu/archs4

Genes (299):
ABCA9, ABCB9, ABCC9, AC007040.11, AC012454.4, AC016712.1, AC073065.3, AC083899.1, AC110926.4, AC111200.2, AC156455.2, ACBD7, ACKR2, ACOXL, ADAMTS4, ADAMTSL3, ADGRD2, AGO3, AL049794.1, AL353898.1, AL354828.2, AL365202.1, ALG14, AMD1P4, AP006285.1,
AP006285.2, AP1S3, AP4S1, ASB18, ATP1A4, BCAS4, BCL2L14, BNIP3P28, BTBD7P1, C12orf60, C1orf167, C2orf81, C2orf92, C4orf36, C5AR2, CA5A, CATIP, CATSPER2, CATSPERB, CATSPERG, CCDC122, CCDC38, CCNB3P1, CDKL5, CEACAM22P,
CEP89, CFAP69, CFAP74, CFAP92, CFAP97D1, CHRNA7, CHST12, CHST6, CMB9-22P13.1, CMC2, CNKSR3, CNR2, CRX, CRYBB2P1, CTB-134H23.3, CTC-281F24.3, CTD-2521M24.4, CYB5R5, DAPK2, DISP2, DOCK8-AS1, DRC8, EFCAB11, EFCAB12, EFCAB3,
F2RL3, FAAP24, FAM221A, FAM228B, FBXL20, FBXO48, FBXW10, FER1L5, FGF22, FOXL2NB, FUT2, GALR1, GEMIN6, GRM6, GSTO2, GSTT4, GTF2IP7, GTF2IRD2, GYG2P1, HELB, HERC2P5, HERC2P8, HINFP, HMGB1P39, HMGB1P8,
HNRNPA1P54, HTN1, HYKK, IDO2, INO80C, IZUMO2, KB-1980E6.2, KCNG4, KCP, KCTD19, KIF6, KIR3DX1, KRT42P, L2HGDH, LCTL, LHFPL5, LINC02210, LINC03042, LRMDA, LRRC36, LRRC57, LRRC74B, LYPD5, LYRM4, MANSC1,
MAS1, MCF2L2, MDS2, METTL2B, MGAT4C, MGC2752, MOGAT3, MORN3, MPLKIP, MPV17L, MRPS17P1, MTND4P30, MYCBPAP, NMNAT1, NOS1, NUGGC, ODF2L, OLA1P2, OLA1P3, OLAH, OPA3, OPHN1, OR7D2, OR7E94P, ORC4,
OTUD6A, P2RX5-TAX1BP3, PAAF1, PCBD2, PCDHA10, PCDHA4, PCDHA9, PCDHB1, PCDHB13, PCDHGA6, PCDHGA8, PDCD6IPP2, PDE11A, PDE4C, PDZD7, PEX26, PGBD4, PKD1L2, PLA2G4C, POLN, PPP5D1P, PRR19, PRSS27, PSPN, PTGES3L,
PTGR2, RAD51D, RASGRP3, RHBG, RILPL1, RNFT2, RP1-296G17.3, RP11-111M22.2, RP11-153I24.5, RP11-153M7.3, RP11-15G8.1, RP11-169L17.3, RP11-229P13.2, RP11-270M14.1, RP11-286N22.8, RP11-2I17.1, RP11-307A17.2, RP11-331G2.6, RP11-339B9.1, RP11-455G16.1, RP11-484L7.2, RP11-551L14.4, RP11-570L14.1, RP11-586D19.1, RP11-74M13.4,
RP11-77H9.1, RP5-1000K24.2, RPL21P122, RPS6KA5, SCLY, SEPTIN14, SH2D3A, SH2D6, SHISA9, SLC14A2, SLC25A16, SLC25A45, SLC26A8, SLC30A2, SLC35E3, SLC36A2, SLC52A1, SLC9A4, SPACA6, SPATA6L, SPC25, SPINK9, SPIRE2, SPRYD4, SRGAP1,
SSTR2, SUZ12P1, TBXA2R, TCAF2, TCEANC2, TCF23, TFAP4, TLCD2, TMEM105, TMEM116, TMEM145, TMEM192, TMEM212, TMEM213, TMEM266, TMEM78, TMPRSS11BNL, TOGARAM2, TPTE2P2, TRIM72, TRIM73, TSLIG3C, TSPAN10, UQCRHL, USHBP1,
WDPCP, WTIP, XKR4, XKR5, XKR9, XPNPEP3, XXBAC-BCX105G6.12, YWHAQP5, ZBTB25, ZBTB8A, ZBTB8B, ZC3H8, ZKSCAN3, ZNF169, ZNF26, ZNF283, ZNF320, ZNF333, ZNF382, ZNF383, ZNF431, ZNF445, ZNF506, ZNF527, ZNF554,
ZNF556, ZNF562, ZNF568, ZNF665, ZNF674, ZNF70, ZNF713, ZNF716, ZNF726, ZNF766, ZNF774, ZNF785, ZNF791, ZNF793, ZNF8, ZNF814, ZNF835, ZNF844, ZNF850, ZNF891, ZNF90P3, ZNF969P, ZNF99, ZYG11A
